Diffuse Bipolar 3A cell - Eye
Homo sapiens, Enrichr library HuBMAP ASCTplusB augmented 2022

Set type: marker genes of a cell type
Resource: https://hubmapconsortium.github.io/ccf-asct-reporter/

Genes (104):
AC000367.1, AC002429.5, AC138517.6, ACSM2A, ACSM2B, ADAM32, ADAMTSL3, ADCY2, AMER3, ANKRD20A19P, ANKS1B, AP002962.1, ARHGAP15, ASB4, B3GAT1, BEST3, BLACE, CABP1, CADPS, CALB1, CALN1, CCDC144CP, CDH12, CHRM5, CLLU1,
CSMD3, CTD-2311M21.2, CYP46A1, CYP4A11, DCDC1, DNAH2, DNAH7, ENPP6, EPPIN, FAM135B, FAM186A, FGF13, FRRS1L, GCSAML, GRM7, GTF2IP7, HCN1, IGFL4, INSYN2A, INTU, ITK, KBTBD12, KIAA1328, KIR3DX1, KLRD1,
LAX1, LINC02898, LRRC74B, LRRTM2, MAK, MGAT4C, MIPOL1, MYLK3, NOPCHAP1, NOS1, NPAP1, NPFFR1, NTRK3, ONECUT3, P2RY13, PCDH15, PDE6A, PLEKHD1, POU5F2, RAX2, RDH16, RFX4, RGSL1, RP1-76C18.1, RP11-124L9.2,
RP11-1264N5.1, RP11-444E17.6, RP11-484L7.2, RP11-526D8.11, RP11-646I6.3, RP5-1021I20.4, RP5-1063M23.3, RPAP2, SCN1A, SEC14L3, SHOC1, SIGLEC8, SLC14A2, SLFN12L, SLITRK5, SPATA6L, SRARP, SRGAP3, ST18, TECRL, TMC2, TOGARAM2, TPH2, TPRXL, TRAPPC3L,
TTC6, TTYH1, UNC13C, WDPCP
